Organism: Schizosaccharomyces pombe
Source: PomBase single-locus phenotype annotations

Genes whose perturbation gives this phenotype (1):
- ure4: ure4- (unknown, Not assayed or wild type, cell growth assay) PMID:12471450

Phenotype: abolished urease activity
A molecular function phenotype in which urease activity is absent.
Identifier: FYPO:0006792
Synonyms: urease activity abolished
Parent terms: is a abolished catalytic activity; is a abnormal urease activity
